Organism: Rattus norvegicus
Source: Rat Genome Database disease ontology annotations
Evidence codes: ISO sequence orthology

Genes annotated directly (1):
- Tecta (tectorin alpha): ISO from CTD; ISO from OMIM

Disease: autosomal recessive nonsyndromic deafness 21
An autosomal recessive nonsyndromic deafness that is characterized by prelingual onset with severe to profound, stable hearing loss and has material basis in mutation in the TECTA gene on chromosome 11q23.3.
Identifier: DOID:0110479
Synonyms: autosomal recessive deafness 21; autosomal recessive nonsyndromic hearing loss 21; DEAFNESS, NEUROSENSORY AUTOSOMAL RECESSIVE 21; DFNB21
Parent terms: is a autosomal recessive nonsyndromic deafness
